Organism: Homo sapiens
Source: GTRD 20.06
Method: at least one ChIP-seq meta-cluster of the factor in the promoter, -1000 to +100 bp from the transcription start site

Bound genes (1629):
WEE2, TGFB3, MACC1-AS1, UBAC2, AC040904.1, VANGL1, ISLR2, LHX9, RAB7B, MAFTRR, RNF220, H2BC15, NR2F1, SLC5A2, CEP43, RASGRF2, FGF8, SPTSSA, ASPG, G0S2, AL592114.3, MTA1, ZSCAN16, CSNK1D, ENSG00000255471,
ENSG00000231207, NFE2L1-DT, PAOX, ELOVL2-AS1, CDC37, ZNF608, SNHG11, XKR6, GCDH, APOLD1, IPO11, ENSG00000242147, NPHP4, NDUFA5P3, STXBP5L, ENSG00000270811, ZNF571, TMEM74B, DZIP1L, CCN5, LOC124900519, ENPP3, PLCXD2, ZFHX4-AS1, PAX6,
HAPLN1, R3HDM2, RTBDN, NUTM2B-AS1, MAGI2-AS3, PLIN3, SPATA13, RASGRF1, RABGAP1L, ALKBH3, FYN, CCN1, U2SURP, SEC22B, RHCE, NME1, MID2, ENSG00000280161, RCOR1, TRPA1, AC004594.1, RYR3-DT, IRF2, AC018730.1, ENSG00000261635,
CACYBP, CSAD, NDRG1, NCAM1, FSTL3, ENSG00000226986, AC105275.1, ENSG00000256725, SPG21, CDKN2B-AS1, UBE2Q2P1, S100A14, UBA1, CERS6, TMEM175, LOC105372480, CNOT6L, ENSG00000213440, SH3KBP1, ANK3, ENSG00000262651, SPSB1, PAX3, RNA5SP259, PBX1,
ARHGEF7, NFE2L1, COLQ, TMEM182, ASIC1, VPS33A, AL158151.3, TSKU-AS1, LLGL2, ZNF790, TBC1D14, EDC3, AL358115.1, ZSWIM9, TRUB2, ARVCF, CTXND2, SMN1, KIRREL1, ENSG00000267676, GABPB2, FBXL17, ST8SIA1, LINC01482, HSPBP1,
WDR11-DT, ITGA9-AS1, PRR29-AS1, CDC42SE1, JPX, LINC02011, KLHL20, PROX1-AS1, KCNH2, LINC01229, POLD2, EMID1, CUL9, ENSG00000220343, SPOUT1, SLC6A9, SLC16A7, MAX, PDZK1IP1, ABR, ASXL3, SMYD5, PHF12, AL590438.1, VSIR,
CCN3, FOXN3, ENSG00000204055, FAHD1, MYO19, LDLRAD4, ERCC1, PPP1R12C, Metazoa_SRP, TMEM178A, HOXA-AS3, EPB41L2, ENSG00000230681, PEX39, BAG6, PLCH1, PRSS29P, HERC1, AC004803.1, AXL, LRRC37B, PRDM6, GPC6, DTX4, ENSG00000282933,
DUSP2, SMARCA2, LOC105376350, ENSG00000253552, ZNF391, ENSG00000227946, RPL29, MYL6, GAL3ST4, SOX2-OT, RFX4, WDR25, LZIC, SYN3, LINC01671, USP36, CUL4A, CCAR2, ENSG00000229585, LSG1, WWTR1, LOC105377489, NFKB2, PLCB2, HDAC5,
TMEM255A, SCAP, WNT10B, EIF4E3, FAM151B-DT, TTC36-AS1, MAP3K13, ZBTB38, SYNGAP1, CKAP5, CPEB4, UBR2, BDP1, GOLGA6L6, ZNF780A, DNAJC14, AC005072.1, SLC36A4, ACVR2A, TGFBR3L, CDO1, SIRT6, R3HCC1L, ENSG00000250629, ENSG00000273025,
ZBTB44-DT, GTPBP3, RPL26, KLHL32, SNORD74B, SYBU, LTF, AC011483.1, POLR1A, TMEM101, DISC1, LINC01503, TRIM52, CEP170P1, ABHD4, CNOT4, TESMIN, RNVU1-15, PAQR9-AS1, CTTNBP2, SCRT2, FLJ33534, ENSG00000245958, EPS15L1, KCTD1,
SLC1A3, LIG1, HOXA10-AS, CELF6, EBF4, MXI1, OSBPL10, ENSG00000253013, ENSG00000234311, EFNA3, FGF1, CUEDC1, FXYD5, KIF17, PCSK1N, HSPE1, PGM5, RTEL1, C17orf58, FAXC, HOXC5, PVALB, TMEM100, FBXO45, LSM12,
ATP6V0A2, SPECC1L, HECTD1, WNT5A, PYM1, ENSG00000237065, TAB2, ENSG00000258957, HYAL4, ZNF540, RN7SKP172, PPP2R2A, CHST13, MAB21L3, SMG7, GPR183, VGLL4, NTS, DDX55, BTF3, HNRNPU, GFI1B, SRSF11, LINC01235, SOX9-AS1,
ZNF529, RNU2-17P, KCNAB2, NRIP2, ENSG00000246250, ENSG00000260778, ENSG00000229931, NHEJ1, PNCK, SCPEP1, ARHGEF17, ZNF331, COPZ2, LACTB, ENSG00000232789, TMEM248, SLC35A3, TAF4, PJA1, NME2, TTC9-DT, GDF5, EMP2, RPS3AP42, AC099676.1,
TTC9, AGBL3, ZNF217, NMNAT1, CITED1, ENSG00000229582, ANKRD24, KMT2D, OTULIN, C1orf21-DT, SNORD65C, KPNB1-DT, SLF1, LEF1, Z82244.2, PPCDC, XPO1, NDNF, TAL1, PTPRZ1, VAC14, DGKG, NECAP1, HEBP1, ZFP30,
LCP1, ADAMTS19, SSBP4, JPH2, MYL6B, RPS14, CARD10, ATG16L1, SFMBT2, DNAH2, ENSG00000158169, ENSG00000267299, SAP30, ARHGEF15, FRA10AC1, ENSG00000267642, SGCA, EBF1, AC239799.1, IL17REL, CHRM2, TRAV12-1, IL1R1, RNF128, LEPROT,
HMGB1, SMG7-AS1, TSPAN18, EXOC7, ITGA7, TTC5, RBMS1, ATP5MF, ENSG00000259675, ST8SIA4, TSHZ2, AC005597.1, SMURF1, NFATC3, MDFI, LOC124902013, LOC101928532, FGF13, PAK3, SP8, LIMD1, CASZ1, ENSG00000237137, SLC7A11, PIPOX,
ENSG00000253553, COQ3, TENM4, SYT14, SH3BP2, HOOK1, DNAJC5B, SBF1P2, HOXD3, ARHGEF16, SYNPO2, GGT1, HUWE1, SEPTIN5, HIF3A, LHFPL1, DIO3OS, PSD2-AS1, COLGALT2, GTF3C5, STMN3, NOMO1, ITSN1, MSC-AS1, NEFL,
MAGI2, SELENON, ASPSCR1, PRSS8, L3MBTL2, RGS5, AC131235.3, ENSG00000279673, ZNF395, RPL23AP66, LIMCH1, FBXO32, AC097478.2, CABP1, ENSG00000267180, NBPF19, PLAT, AC025871.2, ENSG00000177822, CCDC142, BLOC1S1, TRIM62, CDC42EP4, NUMA1, TRHDE,
KLF7, PLEKHG2, KCNJ10, RYR3, SSC5D, COL6A2, SAMD14, AC104316.2, KIF11, SLC26A4, MECOM, TFDP1, AC005096.1, BMP3, LINC01227, ATPAF2, PISD, COPZ1, LAMA3, ENSG00000257489, SLC44A1, PREX2, NANOS3, NR3C1, POLR2H,
DIS3, TSKU, GFRA1, SNAP47, ENSG00000267191, ENSG00000273167, ZNF827, CASC3, TACR1-AS1, LRRC49, DHRS13, MTMR1, SLC15A1, ENSG00000279865, C1orf21, RNU6-918P, MARCKS, POU6F2, OTULIN-DT, DNAJB6, LINC-ROR, FGF7, SNRNP35, FOXS1, ITPK1,
PRKG1, ENSG00000064489, SEPTIN9, LINC01366, FAM107B, GTF2B, RAB11FIP5, SPINT1, ELP3, PPP3CA, TNFSF12, WNT10A, NRN1, PPIE, AC005256.1, PIK3C2B, AC008760.2, KIRREL2, LOC105372710, KSR2, DTNA, SEMA6D, CPVL, GCNT2, TOP2B,
NLGN1, RAPGEF6, ABHD14B, MTMR2, ARRB2, BTBD19, KBTBD4, C11orf96, PLPP4, ITGA8, NUP160, VSTM2L, HOXD8, NBR1, HMX1, TUBB2A, VOPP1, JADE2, DNHD1, ATP6V1B2, ATP8A2, AC006435.1, RAD52, DDN, MAN2C1,
NUCKS1, ENSG00000269590, TSC22D4, MIR6792, TMEM198B, GSDMA, ERC1, PIWIL4-AS1, MTOR, ENSG00000257800, DLL3, MIR4276, DACT3-AS1, KIAA1671, OBSL1, TGM2, LINC01107, ANK2, ROPN1, ENSG00000241990, Z82185.1, INO80B, ENSG00000249319, EID2B, ECE1,
ELF2, TCF7L1, LAMP1, RARG, PSTK, PLAAT1, SEMA3G, OR1N2, IZUMO1, NFIB, TAF8, WDR11, PRRT4, PANK1-AS1, SAXO3, RGS16, WDR83OS, BCLAF1, ITGB2, CMAHP, PLEKHG1, LRFN3, SCML4, ENSG00000254557, ENSG00000237163,
ZYG11A, MRPS31, MMP16, SEC14L5, RAI2, ALDH5A1, ENSG00000235647, NFKB1, NFYC, ZCCHC24, SLC8A2, SLCO5A1-AS1, ARHGAP6, AC009403.2, RBBP5, HOXA9, TSC1, HIP1R, NTRK2, CCDC66, NSD3, SUPT7L, ENSG00000233491, MRPS31P5, NHSL2,
LINC01547, RGS14, BBX, MDGA1, PSG11, CUL2, SHKBP1, UPRT, HPS4, RAB2B, HIVEP1, JCAD, AC022146.2, MAF, NME1-NME2, PSMB5, CBR3-AS1, RBM22, EIF3D, SANBR, GRIN2B, ENSG00000272389, KPNB1, ENSG00000228312, LMO2,
NHLH1, SMYD3, LEPR, DCAF1, AVPR2, RPS17P6, PDE4A, HEXA, CHD1, DCN, DCDC2, CACNA1D, SNAP25, MSANTD3, FABP5, GPR85, CCNI, RIMBP3B, AFTPH, EXOSC3, LDB1, ENSG00000215094, SEMA6A, SLC35A2, LOC124900182,
ENSG00000230185, TARS2, CLSTN3, ERAP2, PLA2G4A, ADAM10, ENSG00000144455, SLC6A15, ZHX3, FENDRR, LSAMP, PBX3, MRTFB, ENSG00000263809, GHR, NR1H3, ENSG00000280318, HEXA-AS1, RPL23AP79, LMF1, DUOX1, AL009181.1, ENSG00000233509, AL136131.2, AL357673.2,
EMB, ARID1A, FBXW7, CCDC146, TAB2-AS1, BCL2, RBM26, FOXP2, ENSG00000176222, BCL9, IL6R, ARHGEF1, GUK1, WNT5A-AS1, NRG1, PHF21A, ATP13A2, CLASP2, RAB40B, PHF21B, GABRB2, BBC3, ENSG00000280233, RN7SL743P, CDKL5,
DENND4B, F11, MACO1, RAP1GAP2, CABIN1, HSPE1-MOB4, HAS2-AS1, CEP85, ENSG00000280312, CASC9, ZNF408, FAT3, ENSG00000270299, UBE2Q2P12, NDUFS7, TRBV7-6, TXLNB, MBTPS2, ATP5MF-PTCD1, DENND2A, KMT2E, AC099681.2, FAN1, TCF4, MAPT-IT1,
PRPF19, AC108142.1, TGFB2, LBX1-AS1, MTAP, RNU6-470P, TANC1, IRAK4, APOD, CFL1, BCAN-AS2, IRAG2, SSPOP, AC090360.1, BRWD1, NR2F6, ENSG00000235363, AC124067.1, AC021491.3, GNLY, FOXP1, LURAP1, ASL, ARRB1, SNX10-AS1,
HPDL, STRBP, ACP2, EXOC3L4, GCC1, SLC16A5, RD3, RNF217, OVGP1, MYL6B-AS1, ZMYND8, FHDC1, CALCP, ZNF567, TRPV1, LOC100422640, CECR2, DST, AC090952.2, KLHDC9, ARAP3, XKR9, CTU2, IFNLR1, ENSG00000183586,
AL732292.2, BRSK1, BLK, LINC00163, RFX3, HOXD10, AC093206.1, CHRFAM7A, BCL7A, GNAQ, LOC124902629, CASP7, Y_RNA, PPP3R1, RFX1, BMF, GRK1, KCNK1, RAMP3, LRRC27, SCN9A, ENSG00000255864, ENSG00000240777, WDR53, ENSG00000250979,
NPAS3, SLC4A1AP, BCL9L, IL11RA, ENSG00000255568, PUS7L, PFKL, LOC101927793, CTF1, RAB11FIP1, AL161896.1, LRRC74B, SOX13, AC006213.2, KIF22, ABI3BP, LINC01124, PRR7, PGM5P3-AS1, GREM2, AC103726.1, TTC17, ANKRD55-AS1, LIPE, ENSG00000215440,
SLC7A10, IKBKE, GNB5, ABCC12, KGD4, LGI4, PPP2R2B, EPHX2, AC113398.2, SCD, ZNF345, ADAMTS10, CUX1, ELAVL2, SPX, ANXA2, PRECSIT, HADHA, LASP1, SEMA4F, HDAC7, ENSG00000274430, ENSG00000197182, PHLDA3, NFIX,
GLMP, CGREF1, AC097478.3, PFKFB4, RBFOX2, MED23, NUP98, TXK, MLLT11, TRIM2, ALDH7A1, GRIA2, NAGPA, ENSG00000149557, AC104695.4, ENSG00000253079, ENSG00000269032, TENM3, C16orf89, FAM76AP1, ENSG00000256861, INHA, IGSF9B, AC118553.1, TCF3,
MIR378A, LINC01003, MACC1-OT1, ENSG00000259054, LINC02914, IRF2BPL, NADK2, LMO1, LHX6, C3orf52, SSH2, ENSG00000227492, USB1, GRIK1, AC092818.1, ADIRF, ENSG00000278941, LINC01664, OSBPL3, FAM149A, SSBP1, MEG3, LZTS1, KRT7, RBM26-AS1,
YJU2, CD6, NBPF25P, MASP1, AC068418.1, NDUFA2, LOC107986837, AC011747.2, AL033528.2, C17orf75, TMEM91, LOC101929494, ADNP, ENSG00000248050, LCNL1, ELN, FCMR, SKP1, NFIA-AS2, ADGRG7, TMEM204, SYN2, ENSG00000225205, PDZD8, GSPT1,
MAD2L1BP, ADGRG2, EZH2, CPNE5, ENSG00000278982, JARID2, AMOTL2, IPO9-AS1, AP003174.1, NPR3, SPTBN4, HAUS5-DT, ADAP2, RIPOR2, MDGA2, NFIC, NREP, CSGALNACT1, DAZAP1, CPED1, HADHB, CYLD-AS1, NCR3, HDAC2, NR1I3,
WEE2-AS1, CDKN1A, MEIS2, ANGPT4, ZNF84-DT, MIR548AW, EIF4G1, RCOR3, ZNF84, HS3ST3A1, AC090116.1, GNA15, BCL2L13, LIMS1, ENSG00000279861, KASH5, TIAM2, EIF2AK3, TAB1, AC087623.2, GRB10, PLAAT3, GEMIN6, MSH5, ITPRIP,
RNU6-859P, SP5, PCBP2, GTF2IP12, ZNF740, AL157400.5, LINC01270, ENSG00000237864, ZNF529-AS1, GGA2, YARS1, MPO, ATAD3A, KCNJ12, SLX9, SRP72P2, ASB9, PPM1D, PAQR9, C6orf136, KCTD5, AC096921.2, ZBBX, BCL11B, ENSG00000254027,
ENSG00000272525, LINC00933, ZBTB4, SHISA5, ENSG00000278905, SPPL2B, MIR221, IFT56, MAPK1IP1L, LINC01605, TMEM238L, AC243967.3, ENSG00000258011, GNAO1, USP30, GOLGA6L22, AGAP3, CHRDL2, C8orf74, PCBP2P3, SOX9, ARHGAP28, CACNA2D4, BMS1, LINC01800,
RNU7-156P, DTNBP1, DYNC2I2, RCBTB2, AC076968.1, SLC22A11, TSSK3, ADGRE2, HIPK2, PRKAR1B-AS2, TBC1D4, PROX1, KLHL6, TBXAS1, ADGRE5, AL445471.2, CCND3, PEBP4-AS1, BIRC3, BLTP3B, RNU6-570P, CLPB, MRPL39, AC073626.1, NOG,
ENSG00000240774, ARL8A, MSH5-SAPCD1, FCHSD2, SH3D19, ENSG00000225760, DNAJB13, SPRED1, IGLV3-32, HMOX1, ITGB3BP, AC022182.1, STK40, ACTR6, BORCS8, FCHO1, LMBR1L, SAP30-DT, RTN4RL2, RNPC3, SFXN5, CCDC171, LINC02912, LEMD1, NOS1,
C2CD5, NGEF, CTF2P, Z95114.1, MIR4418, SLC24A1, MANSC1, LRRC45, ENSG00000248587, EGLN1, FAM124A, LOC105372244, ENSG00000239332, AL020994.1, DPH5, CERS5, MAP2K2, ZNF461, HEXIM1, MIR6802, UNC93B1, HACD1, ANO8, VAV1, ENSG00000243696,
CDYL2, NUF2, MIR1301, RNF150, RHOB, FGF9, GRIN2D, DNAJB4, APOM, ONECUT1, ITGAM, TEFM, WDR83, NUTM2A-AS1, PRICKLE2-AS3, LIX1L, PIGC, AL391988.1, RAET1E, GPR78, TSLIG3C, MAEL, KCNIP2, TLE3, TMEM242,
IAH1, SMARCD3, MEIS3, PSG4, FMNL1, HECW2, RNU6-1039P, MADD, AC122710.1, KREMEN1, CD59, KIAA1217, PRPF40B, SLC6A8, ENSG00000283138, PEF1, ENSG00000260729, MEIS1, TRBV7-2, DRG2, GBA1, UBE2QL1, USP9X, ENSG00000248909, ENSG00000266959,
AC011468.5, IRF2-DT, CYBC1, PDE1B, AC122136.1, SF3A3, RPL18AP4, AC133106.1, AC087741.2, CLDN1, TNNI1, ACSM1, CARM1, ABCG2, RCN1, MIR6726, MREGP1, ANKRD11, DIXDC1, RIMBP3C, LOC100130587, TLCD3B, SMAD7, FXYD1, TRARG1,
ENSG00000279488, SORCS1, BAHCC1, EIF2B3, MSI2, ENSG00000103472, ENSG00000232104, CAV2, DDR2, TBPL2, HPCAL1, POU4F1, ENSG00000271040, RAB5B, GPR162, AL049648.1, BSG, AC110792.2, UTS2B, JMJD4, RNU7-27P, NOTCH2NLA, NFKBIE, SPN, CCNY,
ENSG00000279901, CXXC4, ZNF513, TOR1A, SAMD13, ALDOA, WDR82, GPM6A, ENSG00000120709, MIR1302-5, HSPD1, EGLN3, ENSG00000213376, AC012467.1, ZNF850-DT, MSC, RUNDC3B, SLC26A2, HERC3, GPHRA, NSD2, AURKAIP1, ZNF382, MAFF, AL160291.1,
BPI, PRKCE, ENSG00000258989, RNU6-1110P, HAS1, GOLIM4, ZFHX3, RAVER1, ENSG00000257221, RS1, SIPA1L2, ENSG00000232734, ENSG00000224311, AC009803.2, KCNH7, ENSG00000253633, DMAP1, LINC02845, ACBD5, INTS12, ALDH3A1, LRRK2, WSCD1, STRN, CEBPG,
SCG5-AS1, AL139246.4, GAS7, DPYSL3, AL139099.2, MAML3, TUBA1A, CSF1, CMIP, ENSG00000252839, LINC02709, HNRNPH3, FRAS1, TNS1, PAFAH1B3, NOMO3, PPP1R1C, CDC25C, AC135048.2, ATP5MFP1, SMN2, NOMO2, RERE, CCNE1, JRK,
GNAL, PANK1, ENSG00000232480, CYLD, PRKCB, TBPL1, IK, WDR45B, DOC2A, AL359710.1, LCORL, ENSG00000259320, IGF1R, BRF2, CD300A, DMC1, RASA1, TBL1XR1, PLA2G10P1, DMTN, LINC01267, FAM27B, DNAJB12, PDGFB, NCAM1-AS2,
VPS51, CIMIP5, COQ4, ETS2, ENSG00000280247, LOC107984948, SOX5, HCG27, CHRNA2, STARD3, ENDOU, CTSK, KCNIP1, COX16, GRM4, RIMKLB, MIR615, SPATA42, NR2F1-AS1, PAX1, AC114488.3, ENSG00000280222, PPP6R1, ENSG00000235790, KCNQ2,
PLA2G6, REXO4, LINC02716, CHRNA4, RNPS1, APLP1, SOX8, MINAR1, CRYZL1, PKNOX2-AS1, TRDMT1, HAGH, CDC14A, EXD2, INTS9, RFXANK, STAT6, BCORL1, PTCD1, LRFN2, ENSG00000225046, ENSG00000231188, CNTFR, CSMD2, CMTM3,
SERP1, KCNK10, CHILL1, LOC644269, TRIM7, ENSG00000267261, AC122719.2, AC078909.1, MGRN1, GID4, KRT18P12, TMCC2, CD109, SLIT1, SNX1, IL10RA, DYRK1A, TFAP4, NF1, GAK, CHD3, GCC2, JOSD2, SORBS3, CALCRL,
GRM1, PIK3R3, ENSG00000228624, AL357033.3, ZSWIM2, BCL7C, FGR, ENSG00000273154, PFKFB3, FSD1, CLDN7, SMAP2, SPAST, NUDT18, CELF4, GLIS3, ZKSCAN3, PHF1, ENSG00000276784, GJC1, KCTD15, GABBR1, SLCO5A1, DOCK5, IL2RB,
SRSF7, FGD2, TMEM41A, NDUFAF1, STMN4, KCNJ5, ARHGAP23, MTFR1L, HP1BP3, TMEM25, RBM28, RUFY1, ATP2B4, MGAT1, AC023034.2, TOX4, UGGT1, AC018761.3, WWTR1-AS1, DUSP26, ETV4, MGST2, HPCA, MPPED2, AC005614.1,
LIN9, INO80B-WBP1, TRAV12-2, ABCA15P, PSG5, ALG1, SRP54, CD5, ENSG00000258311, TOP3B, GPR156, S100PBP, LOC124900275, LRWD1, SHANK2, PLXDC1, MRPL1, NOP16, ASB13, ATP2A1-AS1, VIT, MTND4P18, AC096920.1, LINC01781, TMEM121B,
BNC2-AS1, RNU6-1145P, ZNF440, UBB, SYT8, PSIP1, MGLL, TMSB10, GRIPAP1, ENSG00000233806, ZFHX4, HAS2, EIF2B4, FAM117B, ENSG00000196295, ATP1A3, HAUS5, TLK2, PSG8, ENSG00000179277, FRMD4B, ARHGAP1, CFDP1, RBFA, NGFR,
GSTCD, C8orf34, NTF3, CEROX1, EIF2D, APOBEC1, BLOC1S2, RBM39, PDE4B, IKZF4, AC027601.3, GRAP2, AC008743.1, ARHGEF28, DCAF10, ENSG00000179141, ENSG00000258077, MIR1253, AC116351.2, AC090630.1, ANP32E, TMEM177, HS3ST3B1, GNB2, ARAP1,
SORT1, PDCD4, RN7SL310P, ST7L, MCOLN1, EIF2B5, SERPINE1, ISM2, EVI5L, SRGAP3, IQGAP2-AS1, GLYCTK, DDX1, NHSL3, ADRA1A, CEBPB-AS1, INTS14, RPS27, ENSG00000283619, EPHA10, SRFBP1, KIAA1958, LRRC63, FAM43A, BOC,
RBFOX3, ENSG00000272250, MAPK10, KLKP1, PCID2, LINC03033, LOC105274304, LOC127814295, BBOX1, DLX3, RASGRP3, BRSK2, PLCB4, LINC02268, HYCC1, C10orf67, RLN2, MCRS1, NCDN, LEF1-AS1, GABRA6, NOTCH2, CDCA3, GPAM, ZNF432,
CTNNB1, ENSG00000259115, PTK2B, ENSG00000279030, AL354861.3, MSRB2, THUMPD1, LIN28A, CHRNE, AC142472.1, EPB41L3, INSYN2B, CRMP1, RNU6-513P, H2AC25, FGD3, LINC01354, INIP, RPAP3, UBE3C, DGKK, ZNF860, RIMBP3, ENSG00000227803, ARHGAP24,
SH3BP1, ENSG00000213160, NCOR2, SHROOM2, HOXA3, ENSG00000228616, ENSG00000248275, ZNF536, DPF1, DAAM1, BHLHE40, SIGIRR, ZNF546, ENSG00000279071, EXOSC7, ZNF780B, ENSG00000279613, OGT, EFCAB7, UBE2K, COMP, ENSG00000187536, TUBA1C, ENSG00000254536, FREM1,
FAM168A, STUM, STXBP2, SERPINA11

Factor: ZSCAN4 (zinc finger and SCAN domain containing 4)
